# Signaling by Retinoic Acid

Organism: Homo sapiens
Source: Harmonizome dataset Reactome Pathways 2014
Set type: pathway

Genes (41):
- ADH1A (alcohol dehydrogenase 1A (class I), alpha polypeptide)
- ADH1C (alcohol dehydrogenase 1C (class I), gamma polypeptide)
- ADH4 (alcohol dehydrogenase 4 (class II), pi polypeptide)
- AKR1C3 (aldo-keto reductase family 1 member C3)
- ALDH1A1 (aldehyde dehydrogenase 1 family member A1)
- ALDH1A2 (aldehyde dehydrogenase 1 family member A2)
- ALDH1A3 (aldehyde dehydrogenase 1 family member A3)
- CPT1A (carnitine palmitoyltransferase 1A)
- CPT1B (carnitine palmitoyltransferase 1B)
- CRABP1 (cellular retinoic acid binding protein 1)
- CRABP2 (cellular retinoic acid binding protein 2)
- CYP26A1 (cytochrome P450 family 26 subfamily A member 1)
- CYP26B1 (cytochrome P450 family 26 subfamily B member 1)
- CYP26C1 (cytochrome P450 family 26 subfamily C member 1)
- DHRS3 (dehydrogenase/reductase 3)
- DHRS4 (dehydrogenase/reductase 4)
- DHRS9 (dehydrogenase/reductase 9)
- DLAT (dihydrolipoamide S-acetyltransferase)
- DLD (dihydrolipoamide dehydrogenase)
- FABP5 (fatty acid binding protein 5)
- PDHA1 (pyruvate dehydrogenase E1 subunit alpha 1)
- PDHB (pyruvate dehydrogenase E1 subunit beta)
- PDHX (pyruvate dehydrogenase complex component X)
- PDK1 (pyruvate dehydrogenase kinase 1)
- PDK2 (pyruvate dehydrogenase kinase 2)
- PDK3 (pyruvate dehydrogenase kinase 3)
- PDK4 (pyruvate dehydrogenase kinase 4)
- PPARD (peroxisome proliferator activated receptor delta)
- RARA (retinoic acid receptor alpha)
- RARB (retinoic acid receptor beta)
- RARG (retinoic acid receptor gamma)
- RDH10 (retinol dehydrogenase 10)
- RDH11 (retinol dehydrogenase 11)
- RDH13 (retinol dehydrogenase 13)
- RDH14 (retinol dehydrogenase 14)
- RDH16 (retinol dehydrogenase 16)
- RDH5 (retinol dehydrogenase 5)
- RXRA (retinoid X receptor alpha)
- RXRB (retinoid X receptor beta)
- RXRG (retinoid X receptor gamma)
- SDR16C5 (short chain dehydrogenase/reductase family 16C member 5)

Link: http://www.reactome.org/PathwayBrowser/#/R-HSA-5362517
